Organism: Homo sapiens
Source: Enrichr library UK Biobank GWAS v1
Set type: genes mapped to variants associated with a trait
Resource: https://www.ukbiobank.ac.uk/tag/gwas/

Genes (27):
- AKAP6 (A-kinase anchoring protein 6)
- AOPEP (aminopeptidase O (putative))
- ATXN1 (ataxin 1)
- CAV1 (caveolin 1)
- CFL2 (cofilin 2)
- DYM (dymeclin)
- FBXO32 (F-box protein 32)
- FGF13 (fibroblast growth factor 13)
- GBF1 (golgi brefeldin A resistant guanine nucleotide exchange factor 1)
- GNB4 (G protein subunit beta 4)
- KCND3 (potassium voltage-gated channel subfamily D member 3)
- KCNJ5-AS1 (KCNJ5 antisense RNA 1)
- KCNN3 (potassium calcium-activated channel subfamily N member 3)
- NEURL1 (neuralized E3 ubiquitin protein ligase 1)
- NTMT2 (N-terminal Xaa-Pro-Lys N-methyltransferase 2)
- OGA (O-GlcNAcase)
- PITX2 (paired like homeodomain 2)
- PKD2L2 (polycystin 2 like 2, transient receptor potential cation channel)
- PPFIA4 (PPFI scaffold protein A4)
- RPL3L (ribosomal protein L3 like)
- SCN5A (sodium voltage-gated channel alpha subunit 5)
- SH3PXD2A (SH3 and PX domains 2A)
- SPATS2L (spermatogenesis associated serine rich 2 like)
- TBX5 (T-box transcription factor 5)
- TTN (titin)
- WIPF1 (WAS/WASL interacting protein family member 1)
- ZFHX3 (zinc finger homeobox 3)

Gene set: ICD10 atrial fibrillation/flutter I48
